Toll-like receptor 2 binding
Danio rerio, Gene Ontology annotations

Binding to a Toll-like 2 protein, a pattern recognition receptor that binds microbial pattern motifs to initiate an innate immune response.

Identifier: GO:0035663
Synonyms: TLR2 binding
Parent terms: is a Toll-like receptor binding
Aspect: molecular function
Evidence codes: IBA biological aspect of ancestor

Genes annotated directly (1):
- tirap (toll-interleukin 1 receptor (TIR) domain containing adaptor protein): enables, IBA
